Gene list: Autosomal recessive severe congenital neutropenia due to CSF3R deficiency ORPHA:420702
Species: Homo sapiens
Database: Enrichr library Orphanet Augmented 2021
Set type: genes associated with a disease
Resource: http://www.orphadata.org/

Genes (101):
CXCR1 FCGR3B APOBR FGR SLC11A1 LILRA6 CLEC7A MNDA SIGLEC5 CD300E FGD2 RASGRP4 ITGAM MEFV CEACAM4 FCGR3A SPI1 DPEP2 AOAH NCF4 CXCR2 SIRPB1 JAML LILRA5 CLEC4D
CEACAM3 AQP9 FCER1G CR1 C5AR1 FCGR1CP LYZ CSF2RB FFAR2 RGS18 HCK CFP NCF1 CSF3R ADGRG3 SIRPB2 LILRA3 TYROBP SIGLEC10 FPR2 ITGAX LILRA2 FCAR PRAM1 CYTH4
S100A12 TREM1 SIGLEC7 CD300C CLEC12A MCEMP1 CSF2RA TLR8 AIF1 MS4A14 MS4A7 NFAM1 ADGRE3 RNASE2 FPR1 FCGR1A FCN1 NLRP12 SIGLEC14 NCF1C IGSF6 P2RY13 FCGR1BP MYO1F CD300LF
CD300A RNASE6 CLEC4E GAPT LILRB3 MPEG1 AC018755 BIN2 LRRC25 MS4A6A LAIR1 NCF1B FCGR2A LILRA1 CD300LB LST1 HK3 SIRPD SIGLEC9 C1orf162 PILRA PADI4 FGL2 APOBEC3A LILRB2
ADGRE2
